# homocarnosinosis

Organism: Homo sapiens
Source: Rat Genome Database disease ontology annotations
Evidence codes: EXP inferred from experiment

A gamma-amino butyric acid metabolism disorder that is characterized by an excess of homocarnosine in the brain and has material basis in a deficiency of serum carnosinase in its ability to hydrolyze homocarnosine.

Genes annotated directly (1):
- CNDP1 (carnosine dipeptidase 1): EXP from CTD PMID:4172777

Identifier: DOID:0060177
Synonyms: carnosinase deficiency; carnosinemia; homocarnosinase deficiency
Parent terms: is a gamma-amino butyric acid metabolism disorder; is a Metabolic Brain Diseases, Inborn
